# histone H3K18 acetyltransferase activity

Organism: Candida dubliniensis CD36
Source: Gene Ontology annotations
Aspect: molecular function
Evidence codes: IEA electronic annotation

Catalysis of the reaction: acetyl-CoA + histone H3 L-lysine (position 18) = CoA + histone H3 N6-acetyl-L-lysine (position 18).

Genes annotated directly (1):
- GCN5 (histone acetyltransferase): enables, IEA

Identifier: GO:0043993
Synonyms: histone acetylase activity (H3-K18 specific); histone acetyltransferase activity (H3-K18 specific); histone H3-K18 acetyltransferase activity; histone lysine N-acetyltransferase activity (H3-K18 specific)
Parent terms: is a histone H3 acetyltransferase activity
